Relations of Homo sapiens TENT5A in curated interaction databases, through Pathway Commons

TENT5A interacts with ARID5A (BioGRID) [PMID 32296183]; ASPM (BioGRID) [PMID 33961781]; ATP5ME (IntAct/BioGRID) [PMID 26496610]; ATXN1 (IntAct/BioGRID/HPRD) [PMID 16713569, 23275563, 32814053]; BAG6 (BIND/IntAct/BioGRID/HPRD) [PMID 15231748]; BCCIP (BIND/IntAct/BioGRID/HPRD) [PMID 15231748, 26496610, 28514442, 33961781]; BHLHE40 (BioGRID) [PMID 32296183]; CBX4 (IntAct/BioGRID) [PMID 26496610]; CD93 (IntAct/BioGRID) [PMID 21988832]; CLCN7 (IntAct/BioGRID) [PMID 26496610]; COL4A2 (BIND/IntAct/BioGRID/HPRD) [PMID 15231748]; DCAF6 (IntAct/BioGRID) [PMID 28514442, 33961781, 36688959]; DDX11 (IntAct/BioGRID) [PMID 28514442, 33961781]; DGCR8 (IntAct/BioGRID) [PMID 26496610]; DIP2A (BioGRID) [PMID 33961781]; DMRTB1 (BioGRID) [PMID 32296183]; DYNC1H1 (BIND/IntAct/BioGRID) [PMID 15231748]; DYNC2I1 (IntAct/BioGRID) [PMID 28514442]; EGLN2 (IntAct/BioGRID/HPRD) [PMID 15231748]; EIF4G3 (IntAct/BioGRID) [PMID 28514442, 33961781]; ELAVL1 (BioGRID) [PMID 19322201]; ESPL1 (IntAct/BioGRID) [PMID 28514442, 33961781]; FAF2 (IntAct/BioGRID) [PMID 26496610]; FNDC3A (IntAct/BioGRID) [PMID 26496610, 28514442, 33961781]; FNDC3B (IntAct/BioGRID) [PMID 26496610, 28514442, 33961781].
TENT5A interacts with GGCX (IntAct/BioGRID) [PMID 26496610]; GLIS2 (BioGRID) [PMID 32296183]; GOLGA8R (IntAct/BioGRID) [PMID 26496610]; HDLBP (IntAct/BioGRID/HPRD) [PMID 15231748, 28514442, 33961781]; HNF4A (BIND) [PMID 14988562]; HTRA1 (BIND/IntAct/BioGRID/HPRD) [PMID 15231748]; HYPK (BioGRID) [PMID 32296183]; JAK1 (IntAct/BioGRID) [PMID 26496610]; KEAP1 (BIND/IntAct/BioGRID/HPRD) [PMID 15231748]; KLHDC2 (IntAct/BioGRID) [PMID 28514442]; KRTAP26-1 (BioGRID) [PMID 32296183]; LRCH2 (BioGRID) [PMID 33961781]; MESD (BIND) [PMID 15231748]; MTO1 (IntAct/BioGRID) [PMID 28514442, 33961781]; NFX1 (IntAct/BioGRID) [PMID 26496610]; NR2F2 (IntAct/BioGRID/HPRD) [PMID 15231748]; POLE2 (IntAct/BioGRID) [PMID 28514442, 33961781]; POLR1A (IntAct/BioGRID) [PMID 28514442]; POLR1E (IntAct/BioGRID) [PMID 28514442, 33961781]; POLR2J (IntAct/BioGRID) [PMID 28514442]; PRSS23 (IntAct/BioGRID) [PMID 26496610]; PSG3 (IntAct/BioGRID/HPRD) [PMID 15231748]; REXO5 (IntAct/BioGRID) [PMID 28514442, 33961781]; RHOXF2 (BioGRID) [PMID 32296183]; RIGI (BioGRID) [PMID 32513696].
TENT5A interacts with RIN3 (IntAct/BioGRID) [PMID 25814554]; RNF14 (IntAct/BioGRID/HPRD) [PMID 15231748]; RNF44 (BioGRID) [PMID 32296183]; ROR2 (BioGRID) [PMID 32296183]; SH2D2A (IntAct/BioGRID) [PMID 25814554]; SHKBP1 (IntAct/BioGRID) [PMID 28514442, 33961781]; SLC16A1 (IntAct/BioGRID) [PMID 26496610]; SLC35E1 (IntAct/BioGRID) [PMID 26496610]; SNRPC (BioGRID) [PMID 32296183]; SPINT1 (IntAct/BioGRID/HPRD) [PMID 15231748]; SQOR (IntAct/BioGRID) [PMID 26496610]; SRPRB (IntAct/BioGRID) [PMID 26496610]; SYK (IntAct/BioGRID) [PMID 25814554]; TBC1D24 (IntAct/BioGRID) [PMID 26496610]; TBX4 (BIND/IntAct/BioGRID/HPRD) [PMID 15231748]; TENT5B (BioGRID) [PMID 32296183]; TMEM131L (IntAct/BioGRID) [PMID 28514442, 33961781]; TMEM39A (IntAct/BioGRID) [PMID 28514442, 33961781]; TNS2 (IntAct/BioGRID) [PMID 25814554]; TOLLIP (BioGRID) [PMID 32296183]; TRAFD1 (IntAct/BioGRID) [PMID 26496610]; TRIP12 (IntAct/BioGRID) [PMID 26496610]; USP4 (IntAct/BioGRID) [PMID 28514442]; WDR62 (IntAct/BioGRID) [PMID 28514442, 33961781]; WDTC1 (BioGRID) [PMID 33961781].
TENT5A interacts with WRAP53 (IntAct/BioGRID) [PMID 28514442]; XPOT (IntAct/BioGRID) [PMID 26496610]; YPEL3 (BioGRID) [PMID 32296183]; ZC3H10 (BioGRID) [PMID 32296183]; ZFYVE9 (IntAct/BioGRID/HPRD) [PMID 15231748]; ZNF273 (IntAct/BioGRID) [PMID 26496610]; ZNHIT6 (IntAct/BioGRID) [PMID 28514442].